# negative regulation of smooth muscle cell migration (GO:0014912)

Organism: Rattus norvegicus
Source: miEAA, GO Annotations indirect mature

microRNAs (1):
- rno-miR-27a-5p
